Pathway: Sphingolipid metabolism
Species: Rattus norvegicus
Database: Reactome, Enrichment Map gene sets
Identifier: 10185553
Note: members projected from human orthologs

Genes (93):
Ugcg, Neu3, Arsl, A4galt, Gal3st1, Arsk, Cers4, Smpd1, Cyb5b, Cers3, B3galt4, St3gal5, Degs1, Sphk2, Galc, Arsi, Cers5, Sptssa, Sgpp2, Asah1, Gla, Aldh3b2, Plpp1, Plpp3, Acer1,
Arsa, Spns2, Cers2, Degs2, Samd8, Glb1, Gba1, Glb1l, B4galnt1, Smpd2, Acer3, Aldh3a2, St6galnac6, Glb1l2, Arsj, Psap, Aldh3b1, Sgms1, Ormdl2, Neu4, Sgms2, Hexa, Neu1, Gba2, Hexb,
Acer2, Gm2a, Ugt8, St8sia5, Sptlc2, Plpp2, Fut1, Cers6, B3galnt1, Arsb, Sgpp1, Cerk, Asah2, Sgpl1, Enpp7, St6galnac5, Smpd3, Mfsd2b, Abcg2, Sphk1, Ormdl3, Sptlc3, Sptlc1, Ctsa, Fa2h,
Fut2, Sumf2, Glb1l3, Kdsr, Gba3, St3gal3, Smpd4, M6pr, B4galt5, Abcc1, B4galt6, B3gnt5, Ormdl1, Sts, Neu2, Sumf1, St3gal2, Arsg
